Organism: Homo sapiens
Source: miEAA, miRWalk GO mature

microRNAs (4):
hsa-miR-148b-3p, hsa-miR-26b-5p, hsa-miR-375-3p, hsa-miR-708-5p

microRNA set: GO0043194 axon initial segment
